Organism: Homo sapiens
Source: Harmonizome dataset Reactome Pathways
Set type: pathway
Association: protein-pathway associations from curated pathways
Measurement: association by literature curation

Genes (11):
APEX1, CCNO, MBD4, MPG, MUTYH, NTHL1, OGG1, POLB, SMUG1, TDG, UNG

Gene list: Base-free sugar-phosphate removal via the single-nucleotide replacement pathway
